Organism: Mus musculus
Source: CellMarker 2.0
Tissue: Pancreas
Condition: normal

Marker genes (1):
- Ghrl (ghrelin): experiment (PMID 34695382)

Cell type: Epsilon cell, Pancreas
Cell Ontology: CL:0002311
Papers: Single-Cell Transcriptomics Reveals a Conserved Metaplasia Program in Pancreatic Injury. Gastroenterology 2021 (PMID 34695382)
